Organism: Homo sapiens
Source: KEA3, mentha library
Content: binding partners from mentha

Interacting proteins (7):
- CDC73 (cell division cycle 73)
- HSP90AB1 (heat shock protein 90 alpha family class B member 1)
- ESR2 (estrogen receptor 2)
- ATP6V1B1 (ATPase H+ transporting V1 subunit B1)
- ATP6V1A (ATPase H+ transporting V1 subunit A)
- HSP90AA1 (heat shock protein 90 alpha family class A member 1)
- GRB2 (growth factor receptor bound protein 2)

Kinase: MYO3B (myosin IIIB)
